Organism: Schizosaccharomyces pombe
Source: PomBase single-locus phenotype annotations

Genes whose perturbation gives this phenotype (2):
- cdc25 (protein tyrosine phosphatase Cdc25): cdc25-22 (amino_acid_mutation, Not assayed or wild type, transcript expression level) PMID:32059768
- wee1 (protein kinase Wee1): wee1-50 (amino_acid_mutation, Not assayed or wild type, transcript expression level) PMID:32059768

Phenotype: normal transcription scaling
A cellular process phenotype observed in the vegetative growth phase of the life cycle in which the coordination of transcription rates to scale linearly with cell size is normal (i.e. indistinguishable from wild type). Transcriptional scaling maintains biomolecule concentrations as cells grow and divide. Total RNA or a specific RNA may be measured.
Identifier: FYPO:0007671
Synonyms: normal linear transcription scaling with cell size; normal transcription scaling during vegetative growth; normal transcription scaling with cell size
Parent terms: is a normal cellular process during vegetative growth
